# TTYH2

Organism: Homo sapiens
Source: Harmonizome dataset Pathway Commons Protein-Protein Interactions
Set type: interacting protein
Association: protein-protein associations from low-throughput or high-throughput protein-protein interaction data
Measurement: association by data aggregation

tweety family member 2. This gene encodes a member of the tweety family of proteins. Members of this family function as chloride anion channels. The encoded protein functions as a calcium(2+)-activated large conductance chloride(-) channel, and may play a role in kidney tumorigenesis. Two transcript variants encoding distinct isoforms have been identified for this gene. [provided by RefSeq, Jul 2008] (NCBI Entrez Gene Database, 94015)

Genes (104):
AGER ARAP1 ARHGAP12 ARHGAP20 ASAP1 ASAP2 BCR CBL CBLB CD2AP CSK CSRP1 CTTN DIAPH1 DNM1 DNM2 DNM3 DOCK4 DOCK5 EGFR ELMO2 EPS15L1 ERRFI1 FAU FGD6
FRS2 GAB1 GAB2 GAREM1 GAREM2 GIT1 GRB2 HACD3 HGS HUNK IGF2BP1 IKBKG INPPL1 IRS1 IRS2 IRS4 KHDRBS1 KIRREL1 MAP4K3 MAP4K5 MYCBP NCKAP1 NEDD4 NEDD4L NISCH
ODR4 PIK3AP1 PIK3C2B PIK3CA PIK3CB PIK3R1 PIK3R2 PIK3R3 PLCG1 PPM1B PPP1CA PPP1CC PPP5C PSTPIP2 PTPN11 PTPN12 PTPN18 PTPRJ RADIL RBBP6 SH2D5 SH3PXD2A SH3PXD2B SHC1 SIRPA
SLAIN2 SLC25A13 SLC25A5 SLC25A6 SNX18 SOS1 SOS2 SPINDOC STAMBP SYNJ1 TAB1 TEC TSG101 TTYH3 UBC VAV3 WASL WDR44 WDR6 WDR77 WIPF1 WIPF2 WIPF3 YWHAB YWHAE
YWHAG YWHAH YWHAQ YWHAZ

Link: http://www.ncbi.nlm.nih.gov/gene/94015
